Relations of Homo sapiens IMPDH1 in MSigDB transcription factor motif sets, through Pathway Commons

IMPDH1 has its expression controlled by ATF2; CEBPB; CEBPG; EGR1; ETS1; ETS2; FOXC1; FOXJ1; FOXJ2; HNF4A; JUN; LMO2; MAZ; MYOD1; NFIL3; NHLH1; PITX2; PTF1A; REPIN1; RREB1; SP1; SPI1; TCF3; TFAP4; ZIC2.
IMPDH1 has its expression controlled by ZIC3.